Organism: Homo sapiens
Source: HumanCyc, ConsensusPathDB

Genes (2):
- ABAT (4-aminobutyrate aminotransferase)
- ALDH6A1 (aldehyde dehydrogenase 6 family member A1)

Pathway: β-alanine degradation
